# MP:0004835 abnormal miniature endplate potential

Organism: Mus musculus
Source: Enrichr library MGI Mammalian Phenotype 2017
Set type: genes associated with a phenotype

Genes (22):
- Afg3l2 (AFG3-like AAA ATPase 2)
- Cacna1a (calcium channel, voltage-dependent, P/Q type, alpha 1A subunit)
- Cacna2d2 (calcium channel, voltage-dependent, alpha 2/delta subunit 2)
- Chat (choline O-acetyltransferase)
- Chrna1 (cholinergic receptor nicotinic alpha 1 subunit)
- Chrnb1 (cholinergic receptor nicotinic beta 1 subunit)
- Chrne (cholinergic receptor, nicotinic, epsilon polypeptide)
- Chrng (cholinergic receptor, nicotinic, gamma polypeptide)
- Col13a1 (collagen, type XIII, alpha 1)
- Hspg2 (perlecan (heparan sulfate proteoglycan 2))
- Lamb2 (laminin, beta 2)
- Mmp3 (matrix metallopeptidase 3)
- Musk (muscle, skeletal, receptor tyrosine kinase)
- Nbea (neurobeachin)
- Nrg1 (neuregulin 1)
- Slc18a3 (solute carrier family 18 (vesicular monoamine), member 3)
- Smn1 (survival motor neuron 1)
- Stac3 (SH3 and cysteine rich domain 3)
- Syt2 (synaptotagmin II)
- Uchl1 (ubiquitin carboxy-terminal hydrolase L1)
- Usp14 (ubiquitin specific peptidase 14)
- Utrn (utrophin)
